Organism: Sus scrofa
Source: Gene Ontology annotations
Aspect: biological process
Evidence codes: IEA electronic annotation; ISS sequence or structural similarity

Genes annotated directly (2):
- ITGB1 (integrin subunit beta 1): involved in, IEA; ISS
- FAP (fibroblast activation protein alpha): involved in, IEA

GO term: regulation of collagen catabolic process
Any process that modulates the rate, frequency or extent of collagen catabolism. Collagen catabolism is the proteolytic chemical reactions and pathways resulting in the breakdown of collagen in the extracellular matrix.
Identifier: GO:0010710
Synonyms: regulation of collagen breakdown; regulation of collagen catabolism; regulation of collagen degradation
Parent terms: is a regulation of catabolic process; is a regulation of collagen metabolic process
Regulates: regulates collagen catabolic process
